PD226698
Homo sapiens, Probes & Drugs

Targets (4):
- IMPA1 (inositol monophosphatase 1): biochemical pActivity 4.95
- MAPT (microtubule associated protein tau): biochemical pActivity 5.7
- PTPN11 (protein tyrosine phosphatase non-receptor type 11): biochemical pActivity 5.55
- USP2 (ubiquitin specific peptidase 2): biochemical pActivity 5.4
